calcium ion regulated exocytosis
Mus musculus, miEAA, miRPathDB GO Biological process mature

microRNAs (1):
- mmu-miR-3964
